Gene set: relaxation
Species: Homo sapiens
Database: Harmonizome dataset GeneRIF Biological Term Annotations
Set type: biological term
Association: gene-biological term associations from literature-supported statements describing functions of genes
Measurement: association by literature curation

Genes (79):
ADD1 ADD3 ADORA2A ADRB2 ADRB3 ALB ALOX15 ARG2 ARHGEF12 ATM ATP2A1 ATP2A2 B2M CALCA CDKN2A CLCN1 CSTA CYP2A6 CYP2E1 DMTN DRD1 DRD2 EDN1 ELN EPB41
EZH2 GCH1 GHRL GNB3 GPER1 GRB7 HMOX1 HSF1 HSPB6 IGFBP2 IL1B ITGA1 KCNMA1 KDM4B KLK1 LCN2 MAPT NOS2 NOS3 NPPA P2RY6 PIN1 PPIA PRKCA PRKCE
PRL PVALB RAP1A RAPGEF3 RHO RHOA RHOD ROCK1 SCN4A SETD7 SIRT1 SLC6A4 SMARCA4 SNRPA SNU13 STAM2 SUV39H1 TAS2R1 TNFAIP6 TNNC1 TNNI3 TOP1 TOP2A TP53 UCN
UNG VIP ZBTB7C ZNF668
